Disease: pleural tuberculosis
Species: Homo sapiens
Database: Alliance of Genome Resources disease annotations
Description: An extrapulmonary tuberculosis that results in lymphocyte-predominant exudative pleural effusion, located in pleura. This results from an allergic response to tuberculoprotein causing the permeabiltity of the pleural vasculature to alter leading to a sub-pleural caseous focus rupture into the pleural sac.
Identifier: DOID:106
Synonyms: Pearly disease; pleural tuberculoses; tuberculosis of pleura; tuberculous pleurisy; tuberculous pleurisy in primary progressive tuberculosis; tuberculous pleuritis
Parent terms: is a extrapulmonary tuberculosis; is a allergic disease; is a pleural disease; is a Respiratory Tract Infections
Evidence codes: IAGP association of genotype and phenotype; IDA direct assay; IEP expression pattern

Associated genes (13):
- ADA (adenosine deaminase): marker, IEP PMID:21860532; IEP PMID:1689629; IEP PMID:1818842 | implicated, IDA PMID:18357489
- ADA2 (adenosine deaminase 2): marker, IEP PMID:8656037
- CCL22 (C-C motif chemokine ligand 22): marker, IEP PMID:20337996
- CCR2 (C-C motif chemokine receptor 2): implicated, IDA PMID:19159432
- CCR5 (C-C motif chemokine receptor 5): marker, IEP PMID:19159432
- FOXP3 (forkhead box P3): marker, IEP PMID:21303360
- IL1B (interleukin 1 beta): implicated, IAGP PMID:10377182
- IL1RN (interleukin 1 receptor antagonist): implicated, IAGP PMID:10377182
- IL27 (interleukin 27): marker, IEP PMID:31819557; IEP PMID:23962500; IEP PMID:28844060; 1 more
- IL33 (interleukin 33): marker, IEP PMID:23301222
- MMP9 (matrix metallopeptidase 9): marker, IEP PMID:18715875
- TLR4 (toll like receptor 4): marker, IEP PMID:18295348
- TNC (tenascin C): marker, IEP PMID:10950882
